Gene list: GOBP_REGULATION_OF_CENTROSOME_DUPLICATION
Species: Mus musculus
Database: MSigDB 2026.2.Mm, GO biological process
Description: regulation of centrosome duplication
Exact source: GO:0010824

Members (50):
Alms1, Azin1, Ccdc15, Ccnf, Cdk5rap2, Cenatac, Cep120, Cep131, Cep192, Cep295, Cep295nl, Cep76, Chmp1a, Chmp1b, Chmp2a, Chmp2b, Chmp3, Chmp4c, Chmp5, Chordc1, Cpap, D7Ertd443e, Fbxw5, Gen1, Kat2a,
Kat2b, Kifc1, Mdm1, Nat10, Npm1, Nubp1, Nup62, Pdcd6ip, Pkhd1, Plk2, Plk4, Poc1a, Poc1b, Ppp1r35, Rbm14, Rock2, Sass6, Sirt1, Spice1, Stil, Tmem67, Trim37, Vps4b, Xpo1, Xrcc3
